GO Biological Process 2018
Organism: Caenorhabditis elegans
Source: WormEnrichr
Each entry lists genes annotated to a Gene Ontology biological process.

pyrimidine nucleobase catabolic process (GO:0006208): dhp-2, dhp-1, upp-1, dpyd-1, alh-8, upb-1
response to pheromone (GO:0019236): dhs-28, daf-3, snet-1, daf-22, srx-43, daf-7
ascaroside biosynthetic process (GO:1904070): dhs-28, acox-1.4, acox-1.1, acox-1.3, acox-1.2, daf-22
activation of MAPKK activity (GO:0000186): mes-1, kin-18, nsy-1, dlk-1, B0198.3
positive regulation of axon extension involved in regeneration (GO:0048691): mkk-4, dlk-1, mak-2, mek-1, mlk-1, cebp-1, pmk-3
MAPK cascade involved in axon regeneration (GO:1903616): mkk-4, dlk-1, mek-1, kgb-1, mlk-1, cebp-1, vhp-1, pmk-3
regulation of DNA-dependent DNA replication (GO:0090329): fcd-2, cki-2, cki-1, cyd-1, dog-1, him-6, pro-1
mitochondrial fission (GO:0000266): eat-3, drp-1, fis-2, mtp-18, fis-1
apoptotic mitochondrial changes (GO:0008637): hsp-60, egl-1, drp-1, fis-2, fis-1
Wnt signaling pathway, regulating spindle positioning (GO:0060069): mig-14, mig-5, kin-19, gsk-3, mom-5, dsh-2, mom-1, dsh-1
acetylcholine transport (GO:0015870): unc-26, inpp-1, dys-1, dyb-1, unc-17, stn-1, snf-6
protein complex assembly (GO:0006461): dyf-11, ymel-1, dnj-1, hip-1, spg-7, sec-16A.1, sec-16A.2, glc-1
negative regulation of turning behavior involved in mating (GO:0061096): egl-3, flp-12, flp-10, eat-4, flp-20, flp-8, mec-4
nematode male tail mating organ morphogenesis (GO:0090597): plx-1, pdi-3, eff-1, sin-3, mab-20, smp-2, smp-1
cell migration involved in gastrulation (GO:0042074): sax-7, hmp-1, hmp-2, gad-1, efn-4, hmr-1
regulation of neuromuscular synaptic transmission (GO:1900073): egl-3, daf-16, daf-2, fsn-1, inx-16
positive regulation of lipid localization (GO:1905954): egl-3, mgl-1, sbp-1, mgl-3, tmem-135, tpp-2
negative regulation of cGMP biosynthetic process (GO:0030827): pde-5, kcc-3, pde-2, pde-1, egl-4, pde-3
peptidyl-proline hydroxylation to 4-hydroxy-L-proline (GO:0018401): pdi-2, dpy-18, Y43F8B.19, C14E2.4, egl-9, phy-4, phy-3, phy-2
fibroblast growth factor receptor signaling pathway (GO:0008543): egl-15, soc-2, let-756, unc-52, egl-17
regulation of cell projection organization (GO:0031344): ptp-2, egl-15, soc-2, sem-5, let-756, let-60
regulation of striated muscle contraction (GO:0006942): unc-22, unc-89, flp-16, unc-104, pbo-4, pbo-5, egl-19
positive regulation of striated muscle contraction (GO:0045989): unc-22, unc-89, pbo-4, pbo-5, egl-19
cellular response to carbon dioxide (GO:0071244): unc-31, flp-16, nlp-1, egl-21, nlp-14, hid-1
negative regulation of pharyngeal pumping (GO:1903745): unc-31, flp-16, nlp-1, egl-21, nlp-14, hid-1
positive regulation of protein localization to synapse (GO:1902474): ric-7, gar-3, gex-3, egl-30, unc-73, wve-1
regulation of defense response to bacterium, incompatible interaction (GO:1902477): dkf-1, plc-1, egl-30, zmp-2, hlh-30
nuclear pore distribution (GO:0031081): npp-15, lmn-1, npp-20, npp-10, ego-1
ubiquitin-dependent protein catabolic process via the multivesicular body sorting pathway (GO:0043162): vps-28, vps-22, vps-36, vps-25, ego-2
protein localization to basolateral plasma membrane (GO:1903361): mgrn-1, lin-2, erm-1, lin-7, ppfr-4, ego-2, lin-10
regulation of translational initiation (GO:0006446): rpb-4, pek-1, ain-1, ain-2, F44A2.5, rpb-7, daz-1, eif-3.B
gene silencing by miRNA (GO:0035195): pmlr-1, alg-1, alg-2, sut-6, tsn-1, eif-6
unsaturated fatty acid biosynthetic process (GO:0006636): fat-4, fat-3, fat-2, fat-1, elo-1
positive regulation of transcription from RNA polymerase II promoter involved in defense response to Gram-negative bacterium (GO:1902097): elt-2, nsy-1, tir-1, sek-1, pmk-1
positive regulation of transcription from RNA polymerase II promoter in response to increased salt (GO:0061404): elt-3, wnk-1, gcn-2, gck-3, gcn-1
positive regulation of protein secretion (GO:0050714): mig-14, asna-1, dpy-23, emb-9, aex-4
glh-4: spe-8, gld-1
basement membrane organization (GO:0071711): ten-1, epi-1, him-4, pxn-2, zmp-1, fos-1, cdh-3
epidermis morphogenesis (GO:0048730): eps-8, mig-5, sdn-1, vab-2, kal-1, gpn-1, vab-23, vab-10
regulation of forward locomotion (GO:0043059): egl-3, unc-26, inpp-1, nmr-1, stn-1, fax-1, pag-3, glr-1
